# regulation of monoatomic ion transport

Organism: Arabidopsis thaliana
Source: Gene Ontology annotations
Aspect: biological process
Evidence codes: IDA direct assay

Any process that modulates the frequency, rate or extent of the directed movement of charged atoms or small charged molecules into, out of or within a cell, or between cells, by means of some agent such as a transporter or pore.

Genes annotated directly (1):
- AT3G03000 (EF hand calcium-binding protein family): acts upstream of or within, IDA PMID:16249341

Further genes annotated to more specific terms (34):
- AT1G74770 (zinc ion binding protein)
- MYB59 (myb domain protein 59)
- AT1G47400 (uncharacterized protein)
- AT5G61350 (Protein kinase superfamily protein)
- AT5G36780 (proton pump-interactor)
- MIZ1 (MIZU-KUSSEI-like protein (Protein of unknown function, DUF617))
- AT2G30766 (uncharacterized protein)
- CBL10 (calcineurin B-like protein 10)
- PPI1 (proton pump interactor 1)
- PHR1
- BAG4 (BCL-2-associated athanogene 4)
- QSOX1 (quiescin-sulfhydryl oxidase 1)
- AT1G07367 (ncRNA)
- PHOT1 (phototropin 1)
- CIPK9 (CBL-interacting protein kinase 9)
- FRU (FER-like regulator of iron uptake)
- PP2CA (protein phosphatase 2CA)
- AT1G18910 (zinc ion binding protein)
- AT1G47395 (uncharacterized protein)
- HK2 (histidine kinase 2)
- ARF2 (auxin response factor 2)
- FBH3 (basic helix-loop-helix (bHLH) DNA-binding superfamily protein)
- AT1G62045 (ankyrin repeat protein)
- CRY1 (cryptochrome 1)
- AT5G42960 (outer envelope pore 24B-like protein)
- AT4G04340 (ERD (early-responsive to dehydration stress) family protein)
- AT1G76405 (outer envelope pore 21B-like protein)
- AT1G45170 (outer envelope pore 24B-like protein)
- AT1G05805 (basic helix-loop-helix (bHLH) DNA-binding superfamily protein)
- AT1G20816 (outer envelope pore-like protein)
- PPI2 (proton pump interactor 2)
- AT1G53110 (proton pump-interactor)
- AT5G36690 (proton pump-interactor)
- HK3 (histidine kinase 3)

Identifier: GO:0043269
Parent terms: is a regulation of transport
Regulates: regulates monoatomic ion transport
Child terms with annotated genes: regulation of metal ion transport (21); regulation of monoatomic ion transmembrane transport (15); positive regulation of monoatomic ion transport (8); negative regulation of monoatomic ion transport (4); regulation of monoatomic anion transport (4)
